# GO0070469 respiratory chain

Organism: Mus musculus
Source: miEAA, miRWalk GO mature

microRNAs (5):
mmu-miR-301b-3p mmu-miR-15a-5p mmu-miR-124-3p mmu-miR-340-5p mmu-miR-541-5p
